FK228
Homo sapiens, Probes & Drugs

Targets (17):
- BRD4 (bromodomain containing 4): biochemical pActivity 7.44
- HDAC1 (histone deacetylase 1): biochemical pActivity 5.17
- HDAC10 (histone deacetylase 10): biochemical pActivity 9.0
- HDAC11 (histone deacetylase 11): biochemical pActivity 9.52
- HDAC2 (histone deacetylase 2): inhibitor, antagonist; biochemical pActivity 10.42; cellular pActivity 8.33
- HDAC3 (histone deacetylase 3): biochemical pActivity 7.6
- HDAC4 (histone deacetylase 4): inhibitor; biochemical pActivity 7.69; cellular pActivity 5.82
- HDAC5 (histone deacetylase 5): inhibitor; biochemical pActivity 6.26
- HDAC6 (histone deacetylase 6): inhibitor; biochemical pActivity 8.02; cellular pActivity 6.75
- HDAC7 (histone deacetylase 7): inhibitor; biochemical pActivity 5.9
- HDAC8 (histone deacetylase 8): inhibitor; biochemical pActivity 9.82; cellular pActivity 8.0
- HDAC9 (histone deacetylase 9): inhibitor; biochemical pActivity 5.96
- NCOR1 (nuclear receptor corepressor 1): biochemical pActivity 9.82
- NCOR2 (nuclear receptor corepressor 2): biochemical pActivity 5.17
- PIK3CA (phosphatidylinositol-4,5-bisphosphate 3-kinase catalytic subunit alpha): biochemical pActivity 4.24
- TAT (tyrosine aminotransferase): cellular pActivity 6.66
- TBXA2R (thromboxane A2 receptor): cellular pActivity 5.77
